Pathway: Lipoate_biosynthesis
Species: Homo sapiens
Database: PANTHER Pathway, Enrichment Map gene sets
Identifier: P02750

Genes (1):
LIAS
